regulation of osteoblast differentiation (GO:0045667)
Rattus norvegicus, miEAA, GO Annotations indirect mature

microRNAs (3):
rno-miR-200a-3p rno-miR-29a-3p rno-miR-503-5p
